EPINEPHRINE
Homo sapiens, DGIdb

Targets (31):
- HSD17B10 (hydroxysteroid 17-beta dehydrogenase 10): DTC
- APEX1 (apurinic/apyrimidinic endodeoxyribonuclease 1): DTC
- MAPT (microtubule associated protein tau): DTC
- ADRB1 (adrenoceptor beta 1): agonist; ChEMBL, GuideToPharmacology, PharmGKB, TEND, TTD, TdgClinicalTrial
- G6PD (glucose-6-phosphate dehydrogenase): FDA
- VDR (vitamin D receptor): DTC
- DRD1 (dopamine receptor D1): DTC
- SLC2A4 (solute carrier family 2 member 4): NCI
- ADRB3 (adrenoceptor beta 3): agonist; ChEMBL, GuideToPharmacology
- POLK (DNA polymerase kappa): DTC
- KDM4E (lysine demethylase 4E): DTC
- ADRA1A (adrenoceptor alpha 1A): agonist; ChEMBL, GuideToPharmacology, PharmGKB, TEND, TdgClinicalTrial
- TNFRSF11B (TNF receptor superfamily member 11b): NCI
- FEN1 (flap structure-specific endonuclease 1): DTC
- CAST (calpastatin): NCI
- ADRA2A (adrenoceptor alpha 2A): agonist; ChEMBL, GuideToPharmacology, PharmGKB, TdgClinicalTrial
- HIF1A (hypoxia inducible factor 1 subunit alpha): DTC
- MTOR (mechanistic target of rapamycin kinase): DTC
- ADRA1B (adrenoceptor alpha 1B): agonist; ChEMBL, GuideToPharmacology, PharmGKB, TdgClinicalTrial
- MAPK10 (mitogen-activated protein kinase 10): NCI
- NFE2L2 (NFE2 like bZIP transcription factor 2): DTC
- ADRB2 (adrenoceptor beta 2): agonist; ChEMBL, GuideToPharmacology, PharmGKB, TEND, TdgClinicalTrial
- RECQL (RecQ like helicase): DTC
- HYAL2 (hyaluronidase 2): NCI
- ADRA2C (adrenoceptor alpha 2C): agonist; ChEMBL, GuideToPharmacology, PharmGKB
- CA1 (carbonic anhydrase 1): activator; GuideToPharmacology
- ADRA2B (adrenoceptor alpha 2B): agonist; ChEMBL, GuideToPharmacology, PharmGKB, TdgClinicalTrial
- ADRA1D (adrenoceptor alpha 1D): agonist; ChEMBL, GuideToPharmacology, PharmGKB, TdgClinicalTrial
- PIK3CB (phosphatidylinositol-4,5-bisphosphate 3-kinase catalytic subunit beta): NCI
- GHRL (ghrelin and obestatin prepropeptide): NCI
- TPM3 (tropomyosin 3): NCI
